Organism: Homo sapiens
Source: Human Phenotype Ontology gene annotations

Genes with this phenotype in their diseases (1):
- NDE1 (nudE neurodevelopment protein 1): Hydranencephaly (ORPHA:2177, frequent)

Phenotype: Dysgenesis of the thalamus
Structural abnormality of the thalamus related to defective development.
Identifier: HP:0025099
Synonyms: Thalamic dysgenesis
Parent terms: is a Abnormal thalamus morphology
